Melanoma, Experimental
Homo sapiens, Comparative Toxicogenomics Database

Identifier: MESH:D008546

Marker or mechanism genes (5):
- BRAF (B-Raf proto-oncogene, serine/threonine kinase): PMID 29179997, 29438700
- KDM1A (lysine demethylase 1A): PMID 29438700
- KDM4C (lysine demethylase 4C): PMID 29438700
- PTEN (phosphatase and tensin homolog): PMID 29179997
- PXN (paxillin): PMID 18492274

Therapeutic target genes (2):
- IFNB1 (interferon beta 1): PMID 16417267
- CALR (calreticulin): PMID 16388313
